Disease: autosomal recessive nonsyndromic deafness 9
Species: Rattus norvegicus
Database: Alliance of Genome Resources disease annotations
Description: An autosomal recessive nonsyndromic deafness that is characterized by prelingual onset with usually severe to profound, stable hearing loss and has material basis in mutation in the OTOF gene on chromosome 2p23.
Identifier: DOID:0110535
Synonyms: AUDITORY NEUROPATHY SPECTRUM DISORDER; autosomal recessive deafness 9; AUTOSOMAL RECESSIVE NONSYNDROMIC HEARING LOSS 9; DFNB9; NEUROSENSORY NONSYNDROMIC RECESSIVE DEAFNESS 9; NRSD9
Parent terms: is a autosomal recessive nonsyndromic deafness; is a Auditory Neuropathy
Evidence codes: IEA electronic annotation

Associated genes (1):
- Otof (otoferlin): implicated via orthology, IEA based on OTOF (Hsa), Otof (Mmu)
